PHKG2 (phosphorylase kinase catalytic subunit gamma 2)
Homo sapiens, KEA3, BioGRID 2021 library

Content: binding partners from BioGRID

Interacting proteins (61):
- EYA2 (EYA transcriptional coactivator and phosphatase 2)
- MYC (MYC proto-oncogene, bHLH transcription factor)
- TP53 (tumor protein p53)
- CDKN1A (cyclin dependent kinase inhibitor 1A)
- PRKDC (protein kinase, DNA-activated, catalytic subunit)
- ZC3H15 (zinc finger CCCH-type containing 15)
- ACACA (acetyl-CoA carboxylase alpha)
- COXFA4 (cytochrome c oxidase associated subunit FA4)
- NSUN4 (NOP2/Sun RNA methyltransferase 4)
- VDAC2 (voltage dependent anion channel 2)
- CLASP1 (cytoplasmic linker associated protein 1)
- HPS5 (HPS5 biogenesis of lysosomal organelles complex 2 subunit 2)
- MED23 (mediator complex subunit 23)
- TCEANC2 (transcription elongation factor A N-terminal and central domain containing 2)
- PLEKHA4 (pleckstrin homology domain containing A4)
- SCO2 (synthesis of cytochrome C oxidase 2)
- DRG1 (developmentally regulated GTP binding protein 1)
- MAGEA2B (MAGE family member A2B)
- PEX10 (peroxisomal biogenesis factor 10)
- ATAD3A (ATPase family AAA domain containing 3A)
- HAUS2 (HAUS augmin like complex subunit 2)
- PRKAB2 (protein kinase AMP-activated non-catalytic subunit beta 2)
- UBE3A (ubiquitin protein ligase E3A)
- MPPED1 (metallophosphoesterase domain containing 1)
- CENPV (centromere protein V)
- FOXK1 (forkhead box K1)
- SCGN (secretagogin, EF-hand calcium binding protein)
- KIF20A (kinesin family member 20A)
- DAPK1 (death associated protein kinase 1)
- PHKA1 (phosphorylase kinase regulatory subunit alpha 1)
- EML4 (EMAP like 4)
- MYO19 (myosin XIX)
- FAM171B (family with sequence similarity 171 member B)
- COMTD1 (catechol-O-methyltransferase domain containing 1)
- PRKAB1 (protein kinase AMP-activated non-catalytic subunit beta 1)
- YME1L1 (YME1 like 1 ATPase)
- PHKA2 (phosphorylase kinase regulatory subunit alpha 2)
- ATAD3C (ATPase family AAA domain containing 3C)
- DOK4 (docking protein 4)
- NPEPPS (aminopeptidase puromycin sensitive)
- PHKG1 (phosphorylase kinase catalytic subunit gamma 1)
- PPP1R3C (protein phosphatase 1 regulatory subunit 3C)
- FASN (fatty acid synthase)
- VCP (valosin containing protein)
- RAC1 (Rac family small GTPase 1)
- GAK (cyclin G associated kinase)
- H3-5 (H3.5 histone)
- HERC2 (HECT and RLD domain containing E3 ubiquitin protein ligase 2)
- CEP85L (centrosomal protein 85L)
- GCN1 (GCN1 activator of EIF2AK4)
- LAMC1 (laminin subunit gamma 1)
- PHKB (phosphorylase kinase regulatory subunit beta)
- PRKAG2 (protein kinase AMP-activated non-catalytic subunit gamma 2)
- BZW2 (basic leucine zipper and W2 domains 2)
- SETDB1 (SET domain bifurcated histone lysine methyltransferase 1)
- GTF3C5 (general transcription factor IIIC subunit 5)
- MAGEA2 (MAGE family member A2)
- STUB1 (STIP1 homology and U-box containing protein 1)
- PRKAG1 (protein kinase AMP-activated non-catalytic subunit gamma 1)
- PRKAA1 (protein kinase AMP-activated catalytic subunit alpha 1)
- TNPO1 (transportin 1)
